microRNA set: Mcph1
Species: Mus musculus
Database: miEAA, miRTarBase mature

microRNAs (7):
mmu-miR-329-3p mmu-miR-466f-3p mmu-miR-467f mmu-miR-667-3p mmu-miR-466q mmu-miR-362-3p mmu-miR-669c-3p
